Organism: Homo sapiens
Source: miEAA, miRWalk Organs mature

microRNAs (21):
hsa-miR-101-3p, hsa-miR-125b-5p, hsa-miR-133a-3p, hsa-miR-141-3p, hsa-miR-143-3p, hsa-miR-145-5p, hsa-miR-146a-5p, hsa-miR-155-5p, hsa-miR-182-5p, hsa-miR-195-5p, hsa-miR-199a-3p, hsa-miR-203a-3p, hsa-miR-204-5p, hsa-miR-21-5p, hsa-miR-218-5p, hsa-miR-29a-3p, hsa-miR-29c-3p, hsa-miR-30a-3p, hsa-miR-30a-5p, hsa-miR-510-5p, hsa-miR-96-5p

microRNA set: Epithelium
